# 3-oxo-5-alpha-steroid 4-dehydrogenase (NADP+) activity

Organism: Rattus norvegicus
Source: Gene Ontology annotations
Aspect: molecular function
Evidence codes: EXP inferred from experiment; IEA electronic annotation; ISO sequence orthology; ISS sequence or structural similarity

Catalysis of the reaction: 3-oxo-5alpha-steroid + NADP+ = a 3-oxo-delta(4)-steroid + H+ + NADPH.

Genes annotated directly (3):
- Srd5a1 (steroid 5 alpha-reductase 1): enables, IEA; ISO
- Srd5a2 (steroid 5 alpha-reductase 2): enables, EXP PMID:1527072; IEA; ISO
- Srd5a3 (steroid 5 alpha-reductase 3): enables, IEA; ISS; ISO

Identifier: GO:0047751
Parent terms: is a 3-oxo-5-alpha-steroid 4-dehydrogenase activity; is a enone reductase activity
